Structure: uterine epithelial cell
Species: Caenorhabditis elegans
Database: WormBase anatomy annotations
Description: cell of the epithelia of uterus.
Identifier: WBbt:0008435
Parent terms: is a epithelial cell
Child terms with annotated genes: dorsal uterine cell (578); uterine toroidal epithelial cell (636); uterine seam cell (233); uterine-vulval cell (724)
Further genes annotated only to more specific terms: 1684

Genes expressed here (13):
- egl-43 (Zinc finger protein egl-43): WBPaper00059471
- pat-3 (Integrin beta pat-3): WBPaper00050698
- ets-10 (ETS class transcription factor): WBPaper00056939
- wsp-1 (CRIB domain-containing protein): WBPaper00055497
- cdt-1 (CDT1 Geminin-binding domain-containing protein): WBPaper00062527
- tln-1 (FERM domain-containing protein;I/LWEQ domain-containing protein;Talin central domain-containing protein): WBPaper00050698
- scyl-1 (Protein kinase domain-containing protein): WBPaper00059585
- mcm-7 (DNA replication licensing factor MCM7): WBPaper00062527
- vglu-2 (Major facilitator superfamily (MFS) profile domain-containing protein): WBPaper00058928
- egl-4 (cGMP-dependent protein kinase;cGMP-dependent protein kinase egl-4): WBPaper00038421
- fos-1 (Transcription factor fos-1): WBPaper00026611
- Y45F10C.2 (UPF0375 protein Y45F10C.2): WBPaper00038421
- lin-26 (Transcription factor lin-26): WBPaper00050698
